Organism: Mus musculus
Source: Gene Ontology annotations
Aspect: biological process
Evidence codes: IEA electronic annotation; IMP mutant phenotype; ISO sequence orthology

Genes annotated directly (1):
- Alkbh1 (alkB homolog 1, histone H2A dioxygenase): involved in, IMP PMID:27745969; IEA; ISO

GO term: regulation of translational initiation by tRNA modification
A process in which translation initiation is regulated by post-translation modifications of a tRNA molecule.
Identifier: GO:1990983
Parent terms: is a tRNA modification; is a regulation of translational initiation
